# glutathione synthetase deficiency with 5-oxoprolinuria

Organism: Rattus norvegicus
Source: Alliance of Genome Resources disease annotations
Evidence codes: IEA electronic annotation

A glutathione synthetase deficiency that is characterized by massive urinary excretion of 5-oxoproline, metabolic acidosis, hemolytic anemia, and central nervous system damage and that has material basis in homozygous or compound heterozygous mutation in the gene encoding glutathione synthetase (GSS) on chromosome 20q11. The metabolic defect results in decreased levels of cellular glutathione, which overstimulates the synthesis of gamma-glutamylcysteine and its subsequent conversion to 5-oxoproline.

Associated genes (1):
- Gss (glutathione synthetase): implicated via orthology, IEA based on GSS (Hsa)

Identifier: DOID:0081034
Synonyms: 5-oxoprolinemia; 5-oxoprolinuria; 5-oxoprolinuria due to glutathione synthetase deficiency; GSSD
Parent terms: is a autosomal recessive disease; is a glutathione synthetase deficiency
